microRNA set: Metap2
Species: Mus musculus
Database: miEAA, miRTarBase mature

microRNAs (5):
- mmu-miR-1903
- mmu-miR-193a-3p
- mmu-miR-193b-3p
- mmu-miR-1941-5p
- mmu-miR-3969
